H4C4 (Homo sapiens): relations recorded in curated interaction databases (part 2 of 3)

H4C4 interacts with HIRIP3 (BioGRID) [PMID 22863883, 30804502]; HJURP (IntAct/BioGRID) [PMID 19410544, 20080577, 21478274, 33961781]; HLA-A (BIND) [PMID 15688035]; HLTF (BioGRID) [PMID 27248496, 30804502]; HMBOX1 (BioGRID) [PMID 30804502]; HMG20A (BioGRID) [PMID 27248496, 30804502]; HMG20B (BioGRID) [PMID 30804502]; HMGA1 (IntAct/BioGRID) [PMID 30021884, 30804502, 35271311]; HMGA2 (BioGRID) [PMID 36835656]; HMGB1 (IntAct/BioGRID) [PMID 29721183, 30804502]; HMGB2 (BioGRID) [PMID 27248496]; HMGN1 (BIND/BioGRID) [PMID 15345777, 30804502]; HMGN2 (IntAct/BioGRID) [PMID 30021884, 30804502]; HMGN3 (BioGRID) [PMID 30804502]; HMGN4 (BioGRID) [PMID 30804502, 33961781]; HMGN5 (BioGRID) [PMID 30804502, 35271311]; HMGXB4 (BioGRID) [PMID 30804502]; HNRNPA0 (BioGRID) [PMID 27248496, 30804502]; HNRNPA1 (BioGRID) [PMID 30804502]; HNRNPA2B1 (BioGRID) [PMID 27248496, 30804502]; HNRNPA3 (IntAct/BioGRID) [PMID 24502978, 27248496, 30804502]; HNRNPAB (BioGRID) [PMID 27248496, 30804502]; HNRNPC (BioGRID) [PMID 27248496, 30804502]; HNRNPCL2 (IntAct) [PMID 24502978]; HNRNPD (BioGRID) [PMID 26318153, 27248496, 30804502].
H4C4 interacts with HNRNPDL (BioGRID) [PMID 30804502]; HNRNPF (BioGRID) [PMID 30804502]; HNRNPH1 (IntAct/BioGRID) [PMID 24502978, 30804502]; HNRNPH2 (BioGRID) [PMID 30804502]; HNRNPH3 (BioGRID) [PMID 30804502]; HNRNPK (BioGRID) [PMID 30804502]; HNRNPL (BioGRID) [PMID 30804502]; HNRNPM (BioGRID) [PMID 30804502]; HNRNPR (BioGRID) [PMID 30804502, 35831314]; HNRNPU (IntAct/BioGRID) [PMID 24502978, 30804502]; HNRNPUL1 (BioGRID) [PMID 27248496, 30804502]; HNRNPUL2-BSCL2 (BioGRID) [PMID 30804502]; HOMEZ (BioGRID) [PMID 30804502]; HOXA10 (BioGRID) [PMID 30804502]; HOXA11 (BioGRID) [PMID 30804502]; HOXA3 (BioGRID) [PMID 30804502]; HOXC10 (BIND/BioGRID) [PMID 15616580, 30804502]; HOXC11 (BioGRID) [PMID 30804502]; HOXC8 (BIND) [PMID 15616580]; HOXC9 (BioGRID) [PMID 30804502]; HOXD9 (BioGRID) [PMID 30804502]; HP1BP3 (BioGRID) [PMID 30804502]; HPF1 (BioGRID) [PMID 27067600]; HSF1 (BioGRID) [PMID 36339263]; HSP90B1 (BioGRID) [PMID 27248496].
H4C4 interacts with HSPA1A (BioGRID) [PMID 27248496, 30804502]; HSPA1B (BioGRID) [PMID 27248496, 30804502]; HSPA4L (BioGRID) [PMID 27248496]; HSPA5 (BioGRID) [PMID 30804502, 35831314, 36042349]; HSPA6 (BioGRID) [PMID 30804502]; HSPA7 (IntAct/BioGRID) [PMID 27248496, 30021884, 30804502]; HSPA8 (BioGRID) [PMID 27248496, 30804502, 32687490]; HSPA9 (BioGRID) [PMID 30804502]; HSPB1 (BioGRID) [PMID 30804502]; HSPD1 (BioGRID) [PMID 30804502]; HSPH1 (BioGRID) [PMID 22863883, 27248496]; HTATSF1 (BioGRID) [PMID 30804502]; HTT (IntAct) [PMID 32814053]; HULC (BioGRID) [PMID 32572027]; IARS1 (BioGRID) [PMID 27248496]; IFI16 (BioGRID) [PMID 30804502]; IFI6 (BIND) [PMID 15502823]; IFNAR1 (BIND) [PMID 15345777]; IFNGR2 (BIND) [PMID 15345777]; IGFBP3 (BioGRID) [PMID 30725116]; IGFBP6 (BIND) [PMID 15616580]; IGSF3 (IntAct/BioGRID) [PMID 30021884]; IK (BioGRID) [PMID 30804502]; IKBIP (BioGRID) [PMID 30804502]; IL10RB (BIND) [PMID 15345777].
H4C4 interacts with IL12B (IntAct) [PMID 21310195]; IL2 (IntAct) [PMID 23543754]; ILF2 (BioGRID) [PMID 30804502]; ILF3 (BioGRID) [PMID 30804502]; ILVBL (BioGRID) [PMID 30804502]; IMPDH2 (BioGRID) [PMID 34079125]; ING1 (BioGRID) [PMID 30804502]; ING2 (BioGRID) [PMID 30804502]; ING3 (BioGRID) [PMID 30804502]; ING4 (BioGRID) [PMID 30804502]; ING5 (BioGRID) [PMID 30804502]; INIP (BioGRID) [PMID 30804502]; INO80 (IntAct/BioGRID) [PMID 19014934, 27248496, 29643506, 30804502]; INO80B (IntAct) [PMID 29643506]; INO80B-WBP1 (BioGRID) [PMID 30804502]; INO80C (BioGRID) [PMID 30804502]; INO80D (BioGRID) [PMID 30804502]; INO80E (BioGRID) [PMID 30804502]; INTS1 (BioGRID) [PMID 27248496, 30804502]; INTS10 (BioGRID) [PMID 30804502]; INTS11 (BioGRID) [PMID 30804502]; INTS12 (BioGRID) [PMID 30804502]; INTS13 (BioGRID) [PMID 30804502]; INTS14 (BioGRID) [PMID 27248496, 30804502]; INTS2 (BioGRID) [PMID 30804502].
H4C4 interacts with INTS3 (BioGRID) [PMID 30804502]; INTS4 (BioGRID) [PMID 30804502]; INTS5 (BioGRID) [PMID 30804502]; INTS6 (BioGRID) [PMID 30804502]; INTS7 (BioGRID) [PMID 30804502]; INTS9 (BioGRID) [PMID 30804502]; IPO4 (IntAct/BioGRID) [PMID 28514442, 33961781, 35831314]; IPO5 (BioGRID) [PMID 27248496]; IPO8 (BIND) [PMID 15616580]; IPO9 (IntAct) [PMID 24463511]; IQANK1 (IntAct) [PMID 24502978]; ISG20L2 (BioGRID) [PMID 30804502]; ISY1 (BioGRID) [PMID 30804502]; ITFG1 (BioGRID) [PMID 25437307]; ITGA4 (BioGRID) [PMID 22623428]; ITPR3 (BIND/BioGRID) [PMID 15688035, 30804502]; ITSN1 (BIND) [PMID 15345777]; IVL (IntAct) [PMID 26763441]; IWS1 (BioGRID) [PMID 30804502]; JADE1 (BioGRID) [PMID 29382722]; JADE3 (BioGRID) [PMID 30804502]; JAZF1 (BioGRID) [PMID 30804502]; JDP2 (BioGRID) [PMID 30804502]; JMJD1C (BioGRID) [PMID 30804502]; JMJD4 (IntAct) [PMID 24360279].
H4C4 interacts with JMJD6 (BioGRID) [PMID 22863883, 29373688]; JPH2 (IntAct/BioGRID) [PMID 30021884]; JRKL (BioGRID) [PMID 30804502]; JUN (IntAct/BioGRID) [PMID 25609649, 30804502]; JUNB (BioGRID) [PMID 30804502]; JUND (BioGRID) [PMID 30804502]; KANSL1 (BioGRID) [PMID 30804502]; KANSL2 (BioGRID) [PMID 30804502]; KANSL3 (BioGRID) [PMID 30804502]; KARS1 (BioGRID) [PMID 30804502]; KAT14 (BioGRID) [PMID 19103755, 30804502, 30890647]; KAT2A (BioGRID) [PMID 8684459, 14752096, 16096645, 16287840, 18206973, 30804502]; KAT2B (BIND/BioGRID) [PMID 8684459, 10777601, 10891493, 10958685, 11163245, 11818576 and 11 more]; KAT5 (IntAct/BioGRID) [PMID 10966108, 15005629, 16287840, 16844118, 19783983, 20351180 and 8 more]; KAT6A (BioGRID) [PMID 11742995, 17925393, 23431171, 26625199, 30804502, 36180891]; KAT7 (BioGRID) [PMID 15963510, 19393168, 20129055, 26625199, 27248496, 29382722 and 1 more]; KAT8 (BioGRID) [PMID 16227571, 19766566, 23415232, 30804502]; KCNAB1 (BIND) [PMID 15688037]; KCNJ15 (BIND) [PMID 15345777]; KDM1A (BioGRID) [PMID 30804502, 34079125]; KDM1B (BioGRID) [PMID 30804502]; KDM2A (IntAct/BioGRID) [PMID 24981860, 30804502]; KDM2B (BioGRID) [PMID 30804502]; KDM4A (IntAct/BioGRID) [PMID 16415788, 17190600, 22373579]; KDM4B (IntAct) [PMID 22373579].
H4C4 interacts with KDM5A (BioGRID) [PMID 30804502]; KDM6A (BioGRID) [PMID 30804502]; KHDRBS1 (BioGRID) [PMID 30804502]; KIF11 (BioGRID) [PMID 27248496]; KIF14 (BioGRID) [PMID 31586073]; KIF18B (BioGRID) [PMID 27248496, 30804502]; KIF20A (BioGRID) [PMID 30804502, 31586073]; KIF22 (BioGRID) [PMID 30804502]; KIF23 (BioGRID) [PMID 30804502, 31586073]; KIF2C (BioGRID) [PMID 30804502]; KIF3A (IntAct) [PMID 30021884]; KIF4A (BioGRID) [PMID 27248496, 30804502]; KLF13 (BioGRID) [PMID 30804502]; KLF16 (BioGRID) [PMID 30804502]; KLF4 (BioGRID) [PMID 30804502]; KLF5 (BioGRID) [PMID 30804502]; KLHL20 (BioGRID) [PMID 33961781]; KMT2A (BioGRID) [PMID 16878130, 20452361, 27248496, 30804502]; KMT2B (BioGRID) [PMID 30804502]; KMT2C (BioGRID) [PMID 30604749, 30804502, 31127101]; KMT2D (BioGRID) [PMID 30604749, 30804502, 31127101]; KMT5A (IntAct/BioGRID) [PMID 12121615, 15933069, 15933070, 15964846, 18418072, 18512960 and 3 more]; KMT5B (BioGRID) [PMID 15145825]; KMT5C (BioGRID) [PMID 15145825]; KNOP1 (BioGRID) [PMID 30804502].
H4C4 interacts with KPNA2 (BioGRID) [PMID 30804502]; KPNA4 (IntAct) [PMID 22810585]; KPNA5 (IntAct) [PMID 22810585]; KPNB1 (BioGRID) [PMID 30804502]; KRR1 (BioGRID) [PMID 33961781]; KRT17 (BioGRID) [PMID 29859926]; KRT18 (BioGRID) [PMID 27248496, 30804502]; KRT19 (BioGRID) [PMID 27248496]; KRT6B (BIND) [PMID 15616580]; KRT8 (BIND/BioGRID) [PMID 15616580, 27248496]; KRTAP6-3 (BIND) [PMID 15345777]; KTN1 (BioGRID) [PMID 30804502]; L3MBTL1 (IntAct/BioGRID) [PMID 16415788, 17540172, 18026117]; L3MBTL2 (BioGRID) [PMID 20385135, 21596310, 24369422, 30804502]; L3MBTL3 (BioGRID) [PMID 30804502]; LAMA4 (BIND) [PMID 15688035]; LARP1B (IntAct/BioGRID) [PMID 30021884]; LARP7 (BioGRID) [PMID 26725010, 29845934]; LARS1 (BioGRID) [PMID 27248496]; LAS1L (BioGRID) [PMID 30804502]; LATS1 (BioGRID) [PMID 35941108]; LBR (BioGRID) [PMID 22052904, 30804502]; LCA5L (BIND) [PMID 15345777]; LCOR (BioGRID) [PMID 30804502]; LDLR (BioGRID) [PMID 30804502].
H4C4 interacts with LEMD2 (BioGRID) [PMID 30804502]; LEMD3 (BioGRID) [PMID 30804502]; LEO1 (BioGRID) [PMID 30804502]; LGALS9 (BioGRID) [PMID 31995728]; LIG3 (BioGRID) [PMID 27248496, 30804502]; LIN37 (IntAct/BioGRID) [PMID 17531812, 30804502]; LIN52 (BioGRID) [PMID 30804502]; LIN54 (IntAct/BioGRID) [PMID 17531812, 30804502]; LIN9 (BioGRID) [PMID 30804502]; LINC00479 (BIND) [PMID 15345777]; LLPH (BioGRID) [PMID 30804502]; LMNA (BioGRID) [PMID 25948554, 27248496, 30419336, 30804502]; LMNB1 (BioGRID) [PMID 30804502, 35271311]; LMNB2 (BioGRID) [PMID 30804502]; LMO3 (IntAct) [PMID 32814053]; LMO7 (BioGRID) [PMID 30804502]; LOXL2 (BioGRID) [PMID 31409639]; LRBA (BIND) [PMID 15616580]; LRIF1 (BioGRID) [PMID 30804502]; LRPPRC (IntAct/BioGRID) [PMID 24502978, 27248496]; LRRC59 (BioGRID) [PMID 30804502]; LRRK2 (IntAct) [PMID 31046837]; LRWD1 (BioGRID) [PMID 20850016, 27248496, 30804502]; LSM2 (BioGRID) [PMID 30804502]; LSM3 (BioGRID) [PMID 30804502].
H4C4 interacts with LSM4 (BioGRID) [PMID 30804502]; LSM5 (BioGRID) [PMID 30804502]; LSM6 (BioGRID) [PMID 30804502]; LSM7 (BioGRID) [PMID 30804502]; LTF (BIND) [PMID 15688037]; LUC7L (BioGRID) [PMID 30804502]; LUC7L2 (BioGRID) [PMID 30804502]; LUC7L3 (BioGRID) [PMID 30804502]; LUZP4 (BioGRID) [PMID 25662211]; LYAR (BioGRID) [PMID 30804502]; MACO1 (BioGRID) [PMID 30804502]; MACROH2A1 (BIND/IntAct/BioGRID) [PMID 16107708, 24502978, 25417162, 27248496, 33961781]; MACROH2A2 (BioGRID) [PMID 33961781]; MAFF (BioGRID) [PMID 30804502]; MAFG (BioGRID) [PMID 30804502]; MAFK (BioGRID) [PMID 30804502]; MAGOH (IntAct/BioGRID) [PMID 23084401]; MAGOHB (BioGRID) [PMID 30804502]; MAGT1 (BioGRID) [PMID 30804502]; MALAT1 (BioGRID) [PMID 28973437]; MANF (BIND) [PMID 15688037]; MAP1B (BioGRID) [PMID 27248496]; MAP3K1 (IntAct) [PMID 14743216]; MAP3K3 (IntAct) [PMID 14743216]; MAP3K7 (BIND/IntAct) [PMID 14743216, 15688035].
H4C4 interacts with MAP4K4 (BioGRID) [PMID 35271311]; MAP7 (BioGRID) [PMID 30804502]; MAP7D1 (BioGRID) [PMID 30804502]; MAP7D3 (BioGRID) [PMID 30804502]; MAPK1 (BioGRID) [PMID 19847302]; MAPK3 (BioGRID) [PMID 19847302]; MAPKAPK3 (BIND) [PMID 15688037]; MAPT (IntAct) [PMID 35063084]; MARS1 (BIND) [PMID 15616580]; MATR3 (BioGRID) [PMID 30804502]; MAU2 (BioGRID) [PMID 30804502]; MAX (BioGRID) [PMID 30804502]; MAZ (BioGRID) [PMID 30804502]; MBD1 (BioGRID) [PMID 30804502]; MBD2 (BioGRID) [PMID 30804502]; MBD3 (BioGRID) [PMID 30804502]; MBD4 (BioGRID) [PMID 30804502]; MBD5 (BioGRID) [PMID 36180891]; MBD6 (BioGRID) [PMID 36180891]; MBIP (BioGRID) [PMID 30804502]; MBTD1 (IntAct/BioGRID) [PMID 27153538, 30804502]; MCCC1 (BioGRID) [PMID 30804502]; MCCC2 (BioGRID) [PMID 30804502]; MCM10 (BioGRID) [PMID 35271311]; MCM2 (IntAct/DIP/BioGRID) [PMID 19862764, 25963833, 26167883, 27248496, 28514442, 33961781].
H4C4 interacts with MCM3 (IntAct/BioGRID) [PMID 19862764]; MCM4 (IntAct/BioGRID) [PMID 19862764, 27248496, 28514442, 33961781]; MCM5 (IntAct/BioGRID) [PMID 19862764, 25963833]; MCM6 (IntAct/BioGRID) [PMID 19862764, 27248496, 28514442, 33961781]; MCM7 (IntAct/BioGRID) [PMID 19862764, 27248496, 28514442, 33961781]; MCPH1 (BioGRID) [PMID 30804502]; MCRS1 (BioGRID) [PMID 30804502]; MDC1 (BioGRID) [PMID 27248496, 30804502]; MDFI (BIND) [PMID 15688035]; MDM2 (BIND) [PMID 15546622, 15616580]; MDN1 (BioGRID) [PMID 27248496, 30804502]; ME1 (BIND) [PMID 15688035]; MEAF6 (BioGRID) [PMID 30804502]; MECOM (BioGRID) [PMID 23858473, 30804502]; MECP2 (BioGRID) [PMID 21278419, 30804502]; MED1 (BioGRID) [PMID 27248496, 30804502]; MED10 (BioGRID) [PMID 30804502]; MED13 (BIND) [PMID 15616580]; MED17 (BioGRID) [PMID 30804502]; MED29 (BioGRID) [PMID 30804502]; MED4 (BioGRID) [PMID 30804502]; MED6 (BioGRID) [PMID 30804502]; MED9 (BioGRID) [PMID 30804502]; MEN1 (BioGRID) [PMID 14992727, 30804502]; MEPCE (BioGRID) [PMID 29845934].
H4C4 interacts with METAP2 (BIND) [PMID 15616580]; METTL1 (DIP) [PMID 26751069]; METTL14 (IntAct/BioGRID) [PMID 29507755]; METTL3 (IntAct/BioGRID) [PMID 29507755]; MFAP1 (BioGRID) [PMID 30804502]; MGA (BioGRID) [PMID 30804502]; MGMT (BIND/BioGRID) [PMID 15765097, 16226712]; MICALL2 (BioGRID) [PMID 36307841]; MIDEAS (BioGRID) [PMID 30804502]; MIER1 (BioGRID) [PMID 30804502]; MIF (BioGRID) [PMID 27248496]; MIS18A (BIND) [PMID 15345777]; MISP (BioGRID) [PMID 30804502]; MITF (BioGRID) [PMID 30804502]; MKI67 (BioGRID) [PMID 30804502]; MKRN2 (BIND) [PMID 15688037]; MLH1 (BIND) [PMID 15688037]; MLLT1 (BioGRID) [PMID 25921070, 30804502]; MLX (BioGRID) [PMID 30804502]; MLXIP (BioGRID) [PMID 30804502]; MLXIPL (BioGRID) [PMID 30804502]; MME (BIND) [PMID 15688037]; MMS22L (IntAct/BioGRID) [PMID 28514442, 33961781]; MNT (BioGRID) [PMID 30804502]; MOGS (BioGRID) [PMID 30804502].
H4C4 interacts with MORF4L1 (BioGRID) [PMID 30804502]; MORF4L2 (BioGRID) [PMID 30804502]; MPG (BioGRID) [PMID 30804502]; MPHOSPH8 (BioGRID) [PMID 30804502, 35831314]; MRE11 (BioGRID) [PMID 27248496, 30804502, 32966758]; MRGBP (BioGRID) [PMID 30804502]; MRPS14 (BioGRID) [PMID 33961781]; MSANTD3 (BioGRID) [PMID 30804502]; MSH2 (BioGRID) [PMID 30804502]; MSH3 (BioGRID) [PMID 27248496, 30804502]; MSL1 (BioGRID) [PMID 30804502]; MSL2 (BioGRID) [PMID 21726816, 30804502]; MSL3 (BioGRID) [PMID 16227571, 20943666, 30804502]; MTA1 (IntAct/BioGRID) [PMID 26028330, 30804502]; MTA2 (IntAct/BioGRID) [PMID 21983900, 27248496, 30804502]; MTDH (BioGRID) [PMID 30804502]; MTF1 (BioGRID) [PMID 28416769]; MTF2 (BioGRID) [PMID 30804502]; MTNAP1 (BioGRID) [PMID 30804502]; MTO1 (BIND) [PMID 15688035]; MTREX (BioGRID) [PMID 30804502]; MTUS1 (BIND) [PMID 15765097]; MUS81 (BioGRID) [PMID 30804502]; MVP (BioGRID) [PMID 33961781]; MXD4 (BioGRID) [PMID 30804502].
H4C4 interacts with MXI1 (BioGRID) [PMID 30804502]; MYB (BioGRID) [PMID 29954426]; MYBBP1A (BioGRID) [PMID 27248496, 30804502]; MYBL2 (BioGRID) [PMID 30804502]; MYC (BIND/IntAct/BioGRID) [PMID 15765097, 23079660, 29467282, 30804502, 35013218, 36424410]; MYCN (BioGRID) [PMID 35013218]; MYH10 (BioGRID) [PMID 27248496]; MYH8 (IntAct/BioGRID) [PMID 28514442]; MYH9 (BioGRID) [PMID 30804502]; MYL6 (BioGRID) [PMID 30804502]; MYLK (BIND) [PMID 15765097]; MYLK2 (IntAct/BioGRID) [PMID 31980649]; MYO1E (BioGRID) [PMID 35271311]; MYPOP (BioGRID) [PMID 30804502]; NAA40 (IntAct/DIP/BioGRID) [PMID 25619998, 30804502, 33916271]; NAB2 (BIND) [PMID 15616580]; NAIF1 (BioGRID) [PMID 30804502]; NAP1L1 (IntAct/BioGRID) [PMID 24463511, 24502978, 27248496, 30902546]; NAP1L4 (BioGRID) [PMID 9325046, 27248496]; NAPSA (BioGRID) [PMID 30804502]; NASP (IntAct/BioGRID) [PMID 19862764, 20167597, 28514442, 29104064, 33961781, 34786730 and 1 more]; NAT10 (BioGRID) [PMID 30804502]; NBN (BioGRID) [PMID 30804502]; NCAM2 (BIND) [PMID 15345777]; NCAPD3 (BioGRID) [PMID 30804502].
H4C4 interacts with NCAPH (BioGRID) [PMID 27248496]; NCAPH2 (BioGRID) [PMID 30804502]; NCBP2 (IntAct/BioGRID) [PMID 30804502, 32960270]; NCBP2AS2 (BioGRID) [PMID 30804502]; NCBP3 (IntAct/BioGRID) [PMID 32960270, 34079125]; NCK1 (BioGRID) [PMID 35271311]; NCL (BioGRID) [PMID 30804502, 35831314]; NCLN (BioGRID) [PMID 30804502]; NCOA2 (BioGRID) [PMID 14747462]; NCOA3 (BioGRID) [PMID 11163245, 14747462]; NCOA4 (BIND) [PMID 15870692]; NCOA5 (BioGRID) [PMID 30804502]; NCOA6 (BioGRID) [PMID 30804502]; NCOR1 (BioGRID) [PMID 15832170, 30804502]; NCOR2 (BIND/BioGRID) [PMID 12840002, 15616580, 15832170, 30804502]; NDC1 (BioGRID) [PMID 30804502]; NDN (BioGRID) [PMID 32529326]; NDUFA5 (BioGRID) [PMID 30804502]; NDUFB10 (BioGRID) [PMID 30804502]; NDUFS6 (BioGRID) [PMID 30804502]; NDUFS8 (BioGRID) [PMID 30804502]; NEB (IntAct/BioGRID) [PMID 30021884]; NECAP1 (BioGRID) [PMID 35271311]; NEK1 (BIND) [PMID 15616580]; NEK2 (BioGRID) [PMID 29863498].
H4C4 interacts with NEMP1 (BioGRID) [PMID 30804502]; NFE2L2 (BioGRID) [PMID 30804502]; NFIA (BioGRID) [PMID 30804502]; NFIB (BioGRID) [PMID 30804502]; NFIC (BioGRID) [PMID 30804502]; NFIL3 (BioGRID) [PMID 30804502]; NFIX (BioGRID) [PMID 30804502]; NFKB1 (IntAct) [PMID 25609649]; NFKBIL1 (BioGRID) [PMID 30804502]; NFRKB (BioGRID) [PMID 30804502]; NFX1 (BioGRID) [PMID 17267499]; NFXL1 (BioGRID) [PMID 30804502]; NGDN (BioGRID) [PMID 30804502]; NHP2 (BioGRID) [PMID 30804502]; NIFK (BioGRID) [PMID 30804502]; NINL (BioGRID) [PMID 28718761]; NIP7 (BioGRID) [PMID 30804502]; NIPBL (BioGRID) [PMID 30804502]; NKRF (BioGRID) [PMID 30804502]; NKTR (BioGRID) [PMID 30804502]; NKX2-1 (BioGRID) [PMID 28192407]; NLGN1 (IntAct) [PMID 24502978]; NME2 (BioGRID) [PMID 27248496]; NOC2L (BioGRID) [PMID 16322561, 30804502]; NOL10 (BioGRID) [PMID 30804502].
H4C4 interacts with NOL11 (BioGRID) [PMID 30804502]; NOL7 (BioGRID) [PMID 30804502]; NOL8 (BioGRID) [PMID 30804502]; NOL9 (BioGRID) [PMID 30804502]; NOLC1 (IntAct/BioGRID) [PMID 24502978, 30804502]; NOM1 (BioGRID) [PMID 30804502]; NONO (BioGRID) [PMID 30804502]; NOP10 (BioGRID) [PMID 30804502]; NOP16 (BioGRID) [PMID 30804502]; NOP2 (BioGRID) [PMID 30804502]; NOP56 (BioGRID) [PMID 27248496, 30804502]; NOP58 (BioGRID) [PMID 27248496, 30804502]; NOP9 (BioGRID) [PMID 30804502]; NPAT (IntAct/BioGRID) [PMID 28514442, 33961781]; NPM1 (IntAct/BioGRID) [PMID 16107701, 19862764, 20080577, 24502978, 29104064, 30804502 and 2 more]; NPM3 (BioGRID) [PMID 30804502]; NR2C2 (BioGRID) [PMID 30463901, 30804502]; NR2F1 (BioGRID) [PMID 30804502]; NR3C1 (BioGRID) [PMID 35124280]; NR4A1 (BioGRID) [PMID 30804502]; NRIP1 (BIND) [PMID 15345777]; NSD1 (BioGRID) [PMID 21806967, 24412544, 25494638, 30804502]; NSD2 (BioGRID) [PMID 25494638, 30804502, 31248990]; NSD3 (BioGRID) [PMID 25494638, 30804502]; NSUN5P2 (IntAct) [PMID 24502978].
H4C4 interacts with NTHL1 (BioGRID) [PMID 30804502]; NTRK1 (BIND/BioGRID) [PMID 15870692, 25921289]; NTS (BIND) [PMID 15616580]; NUCKS1 (BioGRID) [PMID 35271311]; NUDCD2 (BioGRID) [PMID 32665550]; NUDT21 (BioGRID) [PMID 30804502]; NUMA1 (BioGRID) [PMID 27248496, 30804502, 35271311]; NUP107 (BioGRID) [PMID 30804502]; NUP133 (BioGRID) [PMID 30804502]; NUP153 (BioGRID) [PMID 27248496, 30804502]; NUP188 (BioGRID) [PMID 30804502]; NUP205 (IntAct) [PMID 24502978]; NUP214 (BioGRID) [PMID 30804502]; NUP43 (BioGRID) [PMID 30804502, 37689310]; NUP50 (BioGRID) [PMID 30804502]; NUP62 (BioGRID) [PMID 30804502]; NUP88 (BioGRID) [PMID 30804502]; NUP93 (BioGRID) [PMID 30804502]; NUP98 (BioGRID) [PMID 30804502]; NUPR1 (BioGRID) [PMID 32780723]; NUSAP1 (BioGRID) [PMID 30804502]; NXF1 (BioGRID) [PMID 30804502]; OBSL1 (BioGRID) [PMID 24711643]; OGT (BioGRID) [PMID 30804502]; ONECUT2 (BioGRID) [PMID 30804502].
H4C4 interacts with ORC1 (IntAct/BioGRID) [PMID 22398447, 30804502, 31160578, 34581668]; ORC2 (BioGRID) [PMID 20850016, 30804502]; ORC3 (BioGRID) [PMID 20850016, 27248496, 30804502]; ORC4 (BioGRID) [PMID 20850016]; ORC5 (BioGRID) [PMID 20850016, 30804502]; OSBP (BioGRID) [PMID 22863883]; OSBPL3 (BioGRID) [PMID 30804502]; OSTM1 (BIND) [PMID 15688035]; OTX1 (BioGRID) [PMID 30804502]; OVOL2 (BioGRID) [PMID 35896951]; PABPC1 (BioGRID) [PMID 35831314]; PABPC4 (BioGRID) [PMID 27248496]; PABPN1 (BioGRID) [PMID 30804502]; PADI4 (BIND) [PMID 15345777]; PAF1 (BioGRID) [PMID 30804502]; PAGE5 (BioGRID) [PMID 33961781]; PAGR1 (BioGRID) [PMID 30804502]; PAK1 (BIND/BioGRID) [PMID 15864311]; PAK2 (BioGRID) [PMID 21724829]; PALB2 (BioGRID) [PMID 30804502, 32041954]; PAM16 (BioGRID) [PMID 30804502]; PAN2 (BioGRID) [PMID 23398456]; PARP1 (IntAct/BioGRID) [PMID 19470756, 20525793, 24463511, 27248496, 30804502, 33961781 and 2 more]; PARP10 (BIND/BioGRID) [PMID 15674325]; PARP2 (BioGRID) [PMID 27248496, 30804502, 33961781].
H4C4 interacts with PATZ1 (BioGRID) [PMID 30804502]; PAX6 (BioGRID) [PMID 30804502]; PAXBP1 (BIND/BioGRID) [PMID 15345777, 30804502]; PAXIP1 (BioGRID) [PMID 30804502]; PBK (BIND) [PMID 15765097]; PBRM1 (BioGRID) [PMID 20368734, 27248496, 30804502]; PC (BioGRID) [PMID 30804502]; PCBP1 (BioGRID) [PMID 30804502]; PCBP2 (BioGRID) [PMID 30804502]; PCCA (BioGRID) [PMID 30804502]; PCGF1 (BioGRID) [PMID 30804502]; PCGF6 (BioGRID) [PMID 30804502]; PCNA (DIP/BioGRID) [PMID 26751069, 27248496]; PDCD11 (BioGRID) [PMID 30804502]; PDE10A (BIND) [PMID 15688035]; PDGFC (BIND) [PMID 15616580]; PDS5A (BioGRID) [PMID 27248496, 30804502]; PDS5B (BioGRID) [PMID 27248496]; PELP1 (BioGRID) [PMID 15456770, 30804502]; PENK (BIND) [PMID 15765097]; PES1 (BioGRID) [PMID 27248496]; PEX11B (BioGRID) [PMID 30804502]; PFDN5 (BIND) [PMID 15616580]; PGAM5 (BioGRID) [PMID 30804502]; PGR (BIND) [PMID 15019994].
H4C4 interacts with PHB1 (BioGRID) [PMID 27025967, 30804502]; PHC2 (BioGRID) [PMID 30804502]; PHC3 (BioGRID) [PMID 30804502]; PHF1 (BioGRID) [PMID 29846670]; PHF12 (BioGRID) [PMID 30804502]; PHF14 (BioGRID) [PMID 27248496, 30804502]; PHF2 (BioGRID) [PMID 30804502]; PHF20 (IntAct/BioGRID) [PMID 16415788, 22449972, 30804502]; PHF20L1 (IntAct) [PMID 16415788]; PHF21A (BioGRID) [PMID 30804502]; PHF3 (BioGRID) [PMID 30804502]; PHF5A (BioGRID) [PMID 30804502]; PHF6 (BioGRID) [PMID 27248496]; PHF8 (BioGRID) [PMID 20622853, 30804502]; PHGDH (BioGRID) [PMID 36147463]; PHIP (BioGRID) [PMID 29089422]; PHRF1 (BioGRID) [PMID 30804502]; PIGR (BioGRID) [PMID 34638806]; PIH1D1 (BioGRID) [PMID 28515276]; PINK1 (BioGRID) [PMID 31300519]; PITX1 (BioGRID) [PMID 30804502]; PKD2 (BIND) [PMID 15616580]; PKP3 (BioGRID) [PMID 30804502]; PLEKHA4 (BioGRID) [PMID 31091453]; PLRG1 (BioGRID) [PMID 27248496, 30804502].
H4C4 interacts with PML (BioGRID) [PMID 17239008]; PNISR (BioGRID) [PMID 30804502]; PNKP (BioGRID) [PMID 27248496, 30804502]; PNN (BioGRID) [PMID 30804502]; POGZ (BioGRID) [PMID 27248496, 30804502]; POLA1 (BioGRID) [PMID 30104407]; POLB (BioGRID) [PMID 30804502]; POLDIP3 (BioGRID) [PMID 27248496, 30804502]; POLE3 (BioGRID) [PMID 30804502]; POLR1A (BioGRID) [PMID 27248496]; POLR1C (BioGRID) [PMID 30804502]; POLR1E (BioGRID) [PMID 30804502]; POLR1G (BioGRID) [PMID 30804502]; POLR2A (BioGRID) [PMID 30804502, 35831314]; POLR2B (BioGRID) [PMID 30804502]; POLR2C (BioGRID) [PMID 30804502]; POLR2D (BioGRID) [PMID 30804502, 35271311]; POLR2E (BioGRID) [PMID 30804502]; POLR2F (BioGRID) [PMID 30804502]; POLR2H (BioGRID) [PMID 30804502]; POLR2I (BioGRID) [PMID 30804502]; POLR2K (BioGRID) [PMID 30804502]; POLR2L (BioGRID) [PMID 30804502]; POLR3E (BioGRID) [PMID 30804502]; POM121C (BioGRID) [PMID 30804502].
H4C4 interacts with POP1 (BioGRID) [PMID 27248496, 30804502]; POPDC2 (BIND) [PMID 15688037]; POT1 (BioGRID) [PMID 30804502]; PPAN (BioGRID) [PMID 27248496]; PPHLN1 (BioGRID) [PMID 30804502]; PPIG (BioGRID) [PMID 30804502]; PPIH (BioGRID) [PMID 30804502]; PPIL4 (IntAct) [PMID 30021884]; PPM1G (BioGRID) [PMID 22863883]; PPM1H (IntAct) [PMID 31663853]; PPP1CA (BioGRID) [PMID 30804502]; PPP1CB (BioGRID) [PMID 27248496, 30804502]; PPP1CC (BioGRID) [PMID 30344098, 30804502]; PPP1R10 (BioGRID) [PMID 30804502]; PPP2R1A (BioGRID) [PMID 27248496, 30804502]; PPTC7 (BioGRID) [PMID 33961781]; PQBP1 (BioGRID) [PMID 30804502]; PRAME (IntAct/BioGRID) [PMID 23460923]; PRC1 (BioGRID) [PMID 30804502, 31586073]; PRDM11 (BioGRID) [PMID 30804502]; PRDM13 (IntAct/BioGRID) [PMID 24981860]; PRDM2 (BIND/BioGRID) [PMID 15765097, 30804502]; PRDX3 (BioGRID) [PMID 27248496]; PREB (BioGRID) [PMID 30804502]; PRICKLE4 (BIND) [PMID 15688035].
H4C4 interacts with PRKAB2 (IntAct) [PMID 24625528]; PRKACB (BioGRID) [PMID 34244791]; PRKAR2A (BioGRID) [PMID 27248496]; PRKCA (IntAct) [PMID 32814053]; PRKCB (IntAct/BioGRID) [PMID 31980649]; PRKDC (IntAct/BioGRID) [PMID 24463511, 24502978, 27248496, 30804502]; PRKN (BioGRID) [PMID 24244333, 32929329, 35256949, 35509820]; PRMT1 (IntAct/DIP/BioGRID) [PMID 11387442, 12704081, 15911693, 17043108, 17264152, 17426288 and 5 more]; PRMT3 (BioGRID) [PMID 22863883]; PRMT5 (IntAct/DIP/BioGRID) [PMID 14559996, 15485929, 15670829, 18404153, 20951943, 23071334 and 4 more]; PRMT6 (BioGRID) [PMID 18079182, 23349634]; PRMT7 (BioGRID) [PMID 17048991]; PRMT8 (BioGRID) [PMID 16051612, 17925405]; PRP4K (BioGRID) [PMID 27248496, 30804502]; PRPF19 (BioGRID) [PMID 30804502]; PRPF3 (BioGRID) [PMID 27248496, 30804502]; PRPF31 (BioGRID) [PMID 27248496, 30804502]; PRPF38A (BioGRID) [PMID 30804502]; PRPF4 (BioGRID) [PMID 30804502]; PRPF40A (BioGRID) [PMID 30804502]; PRPF6 (BioGRID) [PMID 27248496, 30804502]; PRPF8 (BioGRID) [PMID 28515276, 30804502]; PRR12 (BioGRID) [PMID 30804502]; PRSS21 (BioGRID) [PMID 30804502]; PSCA (BIND) [PMID 15765097].
H4C4 interacts with PSIP1 (BioGRID) [PMID 30804502]; PSME4 (IntAct/BioGRID) [PMID 23706739, 32447347]; PSMG1 (BIND) [PMID 15345777]; PTBP1 (BioGRID) [PMID 30804502]; PTCD3 (BioGRID) [PMID 35831314]; PTPN13 (BIND) [PMID 15616580]; PTPN6 (BioGRID) [PMID 35938192]; PTPRF (IntAct/BioGRID) [PMID 30021884]; PTPRG (BIND) [PMID 15688037]; PTRH2 (BioGRID) [PMID 30804502]; PURA (BioGRID) [PMID 27248496]; PURB (BioGRID) [PMID 27248496]; PVT1 (BIND) [PMID 15765097]; PWP2 (IntAct) [PMID 24502978]; PWWP2A (BioGRID) [PMID 30804502]; PXK (BIND) [PMID 15688037]; PXN (BIND) [PMID 15163412]; PYHIN1 (IntAct/BioGRID) [PMID 25665578]; QARS1 (BioGRID) [PMID 27248496]; QSER1 (BioGRID) [PMID 30804502]; RAB1A (IntAct) [PMID 24502978]; RAB3B (BioGRID) [PMID 34079125]; RABL3 (BioGRID) [PMID 30804502]; RACGAP1 (BioGRID) [PMID 27248496, 30804502]; RACK1 (BioGRID) [PMID 20410295].
H4C4 interacts with RAD18 (BioGRID) [PMID 30804502, 31076518]; RAD21 (BioGRID) [PMID 22145905, 27248496, 30804502]; RAD23A (BioGRID) [PMID 32209475]; RAD23B (BioGRID) [PMID 27248496, 30804502]; RAD50 (BioGRID) [PMID 30804502]; RAD51B (BIND/IntAct) [PMID 14595808]; RAE1 (BioGRID) [PMID 30804502]; RAG1 (BioGRID) [PMID 20122409]; RAI1 (BioGRID) [PMID 27248496, 30804502]; RALBP1 (IntAct/BioGRID) [PMID 31980649]; RALY (IntAct/BioGRID) [PMID 24502978, 30804502]; RALYL (IntAct) [PMID 24502978]; RAN (IntAct/BioGRID) [PMID 30021884, 30804502]; RANBP2 (BioGRID) [PMID 27248496, 30804502]; RANGAP1 (BioGRID) [PMID 27248496, 30804502]; RAPGEF2 (BioGRID) [PMID 25332235]; RARA (BioGRID) [PMID 16107701, 20080577, 29104064, 30804502, 34079125, 35831314]; RARB (BIND) [PMID 15688037]; RASAL1 (BIND) [PMID 15616580]; RAVER1 (BioGRID) [PMID 30804502]; RB1 (IntAct/BioGRID) [PMID 19249677]; RBBP4 (BIND/IntAct/BioGRID) [PMID 8858152, 9427644, 12628926, 19862764, 23178455, 24920672 and 7 more]; RBBP5 (BioGRID) [PMID 27248496, 30804502]; RBBP6 (BioGRID) [PMID 30804502]; RBBP7 (IntAct/DIP/BioGRID) [PMID 9427644, 18571423, 19862764, 20953179, 28514442, 29104064 and 2 more].
H4C4 interacts with RBBP8 (BioGRID) [PMID 31636387]; RBFOX2 (BioGRID) [PMID 30804502]; RBM10 (BioGRID) [PMID 27248496, 30804502]; RBM14 (BioGRID) [PMID 30804502]; RBM15 (BioGRID) [PMID 30804502]; RBM15B (BioGRID) [PMID 30804502]; RBM17 (BioGRID) [PMID 30804502]; RBM22 (BioGRID) [PMID 30804502]; RBM25 (BioGRID) [PMID 30804502]; RBM27 (BioGRID) [PMID 30804502]; RBM28 (BioGRID) [PMID 30804502]; RBM3 (BioGRID) [PMID 30804502]; RBM39 (BioGRID) [PMID 28302793, 30804502]; RBM4 (BioGRID) [PMID 30804502]; RBM42 (BioGRID) [PMID 30804502]; RBM45 (IntAct/BioGRID) [PMID 26979993]; RBM5 (BioGRID) [PMID 30804502]; RBM7 (BioGRID) [PMID 30804502]; RBM8A (BioGRID) [PMID 30804502]; RBMS3 (BIND) [PMID 15688037]; RBMX (BioGRID) [PMID 30804502]; RBMX2 (BioGRID) [PMID 30804502]; RBPJ (BioGRID) [PMID 30804502]; RBSN (BIND) [PMID 15688037]; RBX1 (BioGRID) [PMID 22863883, 30349055, 30804502].
H4C4 interacts with RC3H1 (BioGRID) [PMID 30209976]; RC3H2 (BioGRID) [PMID 30209976]; RCC1 (IntAct/BioGRID) [PMID 20347844, 30021884, 30804502]; RCC2 (BioGRID) [PMID 30804502]; RCHY1 (BioGRID) [PMID 34091597]; RCOR1 (BioGRID) [PMID 30804502]; RCOR3 (BioGRID) [PMID 30804502]; RECQL4 (BioGRID) [PMID 29229926]; RECQL5 (BioGRID) [PMID 30804502]; REEP4 (BioGRID) [PMID 30804502]; REEP5 (BioGRID) [PMID 34079125]; REST (BioGRID) [PMID 27976729, 30804502]; RFC1 (BIND/BioGRID) [PMID 15616580, 27248496, 30804502]; RFC2 (BioGRID) [PMID 27248496, 30804502]; RFC3 (BioGRID) [PMID 27248496, 30804502]; RFC4 (BioGRID) [PMID 27248496, 30804502]; RFC5 (BioGRID) [PMID 27248496, 30804502]; RFWD3 (BioGRID) [PMID 30804502]; RFX5 (BioGRID) [PMID 30804502]; RFX7 (BioGRID) [PMID 30804502]; RFXANK (BioGRID) [PMID 30804502]; RFXAP (BioGRID) [PMID 30804502]; RGPD3 (BioGRID) [PMID 30804502]; RIC1 (IntAct) [PMID 24502978]; RIF1 (BioGRID) [PMID 27248496, 30804502].